Organism: Drosophila melanogaster
Source: Alliance of Genome Resources disease annotations
Evidence codes: IEA electronic annotation

Associated genes (1):
- wupA (wings up A): implicated via orthology, IEA based on TNNI3 (Hsa), Tnni3 (Mmu)

Disease: hypertrophic cardiomyopathy 7
A familial hypertrophic cardiomyopathy that has material basis in heterozygous mutation in the TNNI3 gene on chromosome 19q13.4.
Identifier: DOID:0110313
Synonyms: CMH7; familial hypertrophic cardiomyopathy 7
Parent terms: is a familial hypertrophic cardiomyopathy
